GO term: actomyosin contractile ring organization
Species: Schizosaccharomyces pombe
Database: Gene Ontology annotations
Description: A process which results in the assembly, arrangement of constituent parts, or disassembly of an actomyosin contractile ring.
Identifier: GO:0044837
Synonyms: cytokinesis, actomyosin contractile ring organization
Parent terms: is a cell cycle process; is a cortical actin cytoskeleton organization; is a actomyosin structure organization; part of cytoskeleton-dependent cytokinesis
Child terms with annotated genes: actomyosin contractile ring assembly (25); actomyosin contractile ring contraction (10)
Aspect: biological process
Evidence codes: IMP mutant phenotype

Genes annotated directly (2):
- fim1 (fimbrin): involved in, IMP PMID:11294907
- pxl1 (paxillin-like protein Pxl1): involved in, IMP PMID:18272786

Further genes annotated to more specific terms (26):
acp1 acp2 act1 adf1 ain1 cdc12 cdc15 cdc3 cdc4 cdc8 cyk3 efr3 fic1 for3 hob3 imp2 mid1 myo2 myo51 myp2 naa25 rlc1 rng2 rng8 rng9
wsp1
